Organism: Mus musculus
Source: miEAA, GO Annotations indirect mature

microRNAs (8):
- mmu-miR-1896
- mmu-miR-466k
- mmu-miR-3089-5p
- mmu-miR-466d-5p
- mmu-miR-466l-5p
- mmu-miR-466i-5p
- mmu-miR-1195
- mmu-miR-1199-5p

microRNA set: sphingomyelin catabolic process (GO:0006685)
